Set: EFM-192B
Species: Homo sapiens
Database: Harmonizome dataset Klijn et al., Nat. Biotechnol., 2015 Cell Line Gene Expression Profiles
Set type: cell line
Association: gene-cell line associations by differential expression of gene across cell lines
Measurement: gene expression by RNA-seq

High expression (947):
TACO1, RNF114, ACTA1, CCDC47, PRPF6, DDX27, STRADA, DDX56, COX14, ZNF512B, FASTKD4, CSE1L, NOP9, TRMT61A, PYCR3, RMDN1, SLC2A4RG, STAU1, LOC100505771, DDX23, GPD1L, ZNF444, EEF1D, CPNE3, OGFR,
CIDEB, RPL19, TACC1, FTSJ3, PEDS1-UBE2V1, MRGBP, ZNFX1, ZBTB42, SLC43A2, ATP5MC1, DDX42, N4BP3, SPATA2, UBE2V1, SLC25A11, ZGPAT, GMEB2, HSPB1, NAA10, SMARCD2, MOCS3, IVD, RPL19P12, PSMC5, ARFGEF2,
CYB561, ZBTB45, ZNF787, DNAJC5, DPM1, TCTA, MTG2, MYLK3, THTPA, SLC20A2, APRT, NPRL3, GFER, DCAF7, NUBP2, RAE1, MAP3K3, ZNF740, MSL1, ABHD16B, NUDCD3, LOC286190, SMUG1, RPS21, VDAC3,
YTHDF1, KIAA0513, MRPS28, TINCR, ABHD11, CWC25, TMEM121, LASP1, ANGEL1, MED24, AKT1, GID8, SNORD12, SGPP1, ARFRP1, DCAF13, ESRP2, SLC61A1, POLD2, CHMP1A, UBE2Z, PCBP2, MRPL13, EMC6, CASC3,
PSMB3, CDK12, ACKR2, SNF8, ADRM1, THEM6, IBA57, EIF4A1, GNAS, STX16, SPRYD4, CSTF1, CHRNB1, TCEA2, TAF4, STX16-NPEPL1, CISD3, ABCD1, PSMD3, TBK1, ZZEF1, MIR1282, TAMM41, EPPK1, ZNF385A,
LACTB2, OCLN, RAB30-DT, UQCC4, LOC100131347, ADCY6, MED1, RNF167, PGP, RND1, ZNF467, DBNL, JMJD4, NDUFB10, MIR762, RPUSD1, GAN, PBX1, ZFYVE21, ZHX1-C8orf76, FASN, TMEM187, AAMP, RIBC1, GDPD3,
C1orf35, SAMD10, UBALD1, CYC1, CRIP2, PFDN4, AIF1L, SYNE4, ARHGAP39, LOC100506282, C8orf76, DCAF4, LOC100130093, BLOC1S3, DIDO1, PURB, MAF1, P2RX5-TAX1BP3, TTI2, PTPN1, UBP1, DNPEP, SLC49A3, NGDN, TFAP2C,
BAG5, PIP4K2B, ZC3H3, MCCC2, SENP3-EIF4A1, SERF2-C15ORF63, VAPB, PSCA, COQ6, ZBTB10, SERF2, ZFP64, DHRS4, ADAM15, MYORG, SECTM1, TAX1BP3, CHMP4A, ARRDC1, ADCK1, MAGIX, LOC100506634, ZCRB1, AAAS, AMHR2,
IPO4, PXMP4, BORCS6, MIR4701, RPS15, OSBPL2, SHARPIN, TMED4, TEX264, RARG, PREX1, MCRS1, PCGF2, MRPS24, GLRX5, NAPA, BCAS4, CMA1, GRINA, CALCOCO2, EFNA1, LINC00235, URGCP-MRPS24, PRKCD, METTL26,
NAPA-AS1, RPL23, ETFA, LTC4S, PPP1R26-AS1, MCM9, GRB7, DNAJC30, MEPCE, BLVRA, MON1B, RAB22A, EBPL, C8orf33, CINP, YBX2, UCKL1-AS1, PPP1R13B, GSTM3, TSKU, IDH3G, OPLAH, NHP2, TSTD1, GXYLT1,
CPS1, NCOA3, PIEZO1, ORMDL3, FLVCR2, DBNDD1, COG4, RHPN1-AS1, WWOX, PGAP3, MRPL32, MIEN1, MIR4728, SIVA1, ZNF264, WWP1, SREBF1, ERBB2, RHOB, GPAA1, COX4I1, NPEPL1, ESPL1, TNFRSF18, AHSA1,
TTC9, RHOV, TCP11L1, FLYWCH2, RTF2, MARVELD3, MIR4657, AURKA, MIR4695, SHPK, CSRP1, GRAMD2A, EMC9, MRPL55, DYNC1LI1, TRAPPC2L, METTL3, YAF2, TPD52L2, ALDH4A1, DRG2, EIF2S1, AAR2, FBXL19-AS1, STARD3,
OBSL1, EMC3, ZNF75D, RMND5B, ADPRHL1, PPP1R10, STRA13, PSMA7, ZNF552, CACNA1H, PIK3R3, GMPPB, BCL7C, DHRS4L2, SDSL, SH3BP5, XRRA1, GSTM1, UFSP1, RRN3, ZFX, NR2F6, EEF1A2, CABLES2, POP7,
RIOX1, ATP9A, BCKDK, BRF1, NANS, LOC730081, MATK, ATP6V1B1, SNAP47, RNF31, PUF60, SNRNP25, PPP1R16A, ZNF263, NUDT16L1, GUK1, GRHL3, MIR4721, TRPV1, MIDEAS, MFAP3L, REXO4, NME6, NEDD8-MDP1, LMOD1,
STARD10, COPZ1, RNF40, EXOSC6, SLC9A8, EFR3B, NDUFAB1, SLC2A4, RASGRF1, MRPS25, CSPG5, ACAD9, PEDS1, FKBPL, MYO7A, REEP5, JMJD8, ZBTB11-AS1, ABCC5, MCRIP2, LOC646214, TEDC1, VPS37C, WDR25, LOC100289580,
PWWP2B, PLXDC1, WNT9A, TARBP2, TROAP, EIF4EBP1, STUB1, SMG5, AP3M2, PRMT5-AS1, ATP2A3, TMEM208, FBXL20, LIAT1, PDF, PSME1, URGCP, FZD6, SRP14, DNAJA3, TIGD5, LOC100287808, METTL1, NAA38, MTHFS,
MAPK3, SETD6, TSC22D3, ACTA2, TANC2, SNX2, MTBP, HPX, SETD3, PPHLN1, PSMB6, ST20-MTHFS, PRICKLE3, TTYH1, WDR89, TRPS1, DHX34, TCAP, B3GALT4, KANSL2, THRA, NMRAL1, NINJ1, SPTSSA, SLC25A29,
RBM38, LOC100291105, PHKG2, LDHD, LOC100505620, TATDN2, MRPS11, UBR5, TRIM3, TMEM106C, CACNB1, UTP23, RBM23, CAPS, MIEF2, PTGR2, ZFAS1, CDK16, BAHD1, E4F1, MIPEP, SORD, PIGQ, RARA, RN7SK,
EAPP, NBPF14, MIGA2, MAN1B1-DT, SYT15, ACOT1, OSR2, COX6C, MUC1, GOLGA7, NEDD8, VASN, TLE2, PAXX, FAIM, RGS10, HELZ2, CCDC154, ATP5MC2, IRX5, RPPH1, NPDC1, PLCH1, NRDE2, SPATA2L,
MAK16, UBA1, ATP5PB, FBXO9, RHPN1, CSNK2B, LAMTOR1, RPUSD3, TTC8, MCTS1, NOP16, PRKAG1, MTERF2, RBSN, SCAND1, LSM1, GSPT1, HEATR4, SLC35A2, EPN3, KBTBD7, EMD, MALAT1, TMEM192, BTBD6,
IMPDH1, HYPK, HIKESHI, USP43, ASB8, SKIC8, ZBTB9, TUSC2, LAGE3, ALKBH5, PRRT3, DYNLL2, BRMS1L, SAYSD1, SELENBP1, KITLG, LSM14B, VTI1B, GNMT, MTSS2, INPP5J, PEX11A, UCKL1, PADI2, CCDC97,
SNX27, SYT12, RAB11FIP1, CREBZF, ZFP41, MRPS23, CRCP, PCED1B, DDX28, FADD, NUTF2, ANAPC15, THAP1, NR4A2, SCAF11, FAM3A, NHERF1, SKP1, BRK1, SLC25A32, CENPBD1P, MRPS2, ATRIP, CLMN, PPT1,
PCMT1, POR, CYB5D2, AIFM1, SYT7, SMKR1, MIR9-3HG, IRF2BPL, PUSL1, INF2, MAGI3, RDH13, ABCF3, RAD51C, CLBA1, PIP4K2C, DCTPP1, PRMT5, PPM1H, PPFIA1, CYB561D2, HARS2, TRAPPC14, MAPKAPK5-AS1, ZFTRAF1,
UQCC2, ZNF341, NANOS1, MTHFSD, CNNM4, EED, VPS9D1-AS1, TBC1D9B, KREMEN2, CARD14, PFDN5, SOX13, EIF3C, ANKRD42, CACNA1I, CHD3, ORMDL2, LYSET, ZNF500, DDX24, FCSK, TMEM186, SYNJ2BP-COX16, LOC100289511, NDUFAF3,
DUS2, VPS52, TK1, HCG25, LINC00987, COG8, RPS6KL1, DHTKD1, MIR3615, TOMM6, TMEM132A, FKBP3, FAM110A, TMPRSS6, UMPS, TSFM, STON1-GTF2A1L, LOC100505942, MVK, TCF25, APOL4, HID1, POLM, GLI4, MYG1,
ITPK1, UQCC5, SPACA6, SLC25A10, NXPH4, DLST, EMC8, LOC100507306, TRIM39-RPP21, SP6, CCDC78, SUPT4H1, COA4, PRMT7, PCMTD2, NCBP2AS2, PRSS27, USP10, MEAK7, B4GALT5, SURF2, RAET1E-AS1, LRR1, D2HGDH, MDP1,
C8orf82, MMUT, ATP6V0D1, TRAM1, DNPH1, MAPK8IP2, SLC33A2, TIMM17B, TMEM11, TACC2, SLC5A6, ZSCAN5A, ASS1, RPP21, SGCE, RPS26, DENND2D, PSMA5, EXOSC4, LAMTOR5, IQSEC1, MRPL24, CIAPIN1, CCDC125, VPS9D1,
KDM6B, ROGDI, ZNF350, ZNF707, RNF187, IFRD2, ECE2, SLC35A4, COX10, SLC6A9, CRACR2B, LOC100507395, GRHL1, RPS6KB2, CALM1, IKBKB, ZNF410, GOT2, RARRES1, SCUBE3, LRTOMT, WWP2, PRPF3, POLR3K, FSCN2,
CSF1R, STON1, TP53I11, MED6, S100A16, KIFC2, PMM2, S100A14, AQP3, CHAMP1, HERPUD1, ZNF623, UTP25, TOB1, SLC25A5-AS1, MOAP1, ALDH3B2, MYLIP, FOXO6, BCAP31, YY1, ARFGAP1, LSG1, ROMO1, DCAF11,
MORN3, TKT, CISH, RAB20, SRPK3, IL17RE, BRPF3, SYNGR2, SERTAD3, CREB3L4, CLPB, MKS1, ZNF696, RNPEP, ITPKC, TUFM, BRF2, NT5DC2, POC1A, OVGP1, SLC25A4, AKR7A2, MRPS18B, TRAPPC1, UBE2E2,
CFAP206, OXSM, NAA60, PDCD6IP, RAB11FIP3, CEBPB, ATP5MJ, GATA2, TTLL5, TEX14, GUSBP15, H2BC21, SEC16A, ACE, RNF6, LOC100287837, SSPOP, DYNC2I2, CORIN, TJP3, URAHP, DNAAF1, WDR20, PEX39, SPNS2,
STK3, ALG5, SLC25A1, KCTD5, ZNF805, DERL1, DAB2IP, SETD1B, VPS4A, NHERF2, RAB40C, LDLRAD1, FAM151B, EMP2, MGRN1, PDPK1, RPAP3, TELO2, IK, LOC100507316, ERH, GATA3, ATAD2, NUP107, ACSF3,
LY6E, NME3, IQANK1, ZNF217, MED29, TENT5B, DARS2, SLC35A3, KLHDC9, MED11, COX16, MRPL49, MCCC1, TPM3P9, H2BC8, RUSC1, PLEKHF1, ECHS1, ISG20L2, C1GALT1C1, RASD1, VAMP8, RNASEH2C, PTGES2, PYM1,
PEBP1, SOX15, CELF3, NOL7, MYL9, CCNO, YKT6, ANKFY1, CTTN, CP, TRIM11, IFI30, DDX20, TEAD3, DPM2, TSR2, SLC22A5, MED9, MDH2, ELF3, ARAF, RANBP17, CIPC, IFT43, FUNDC1,
TM2D2, PFN1, PHLPP2, AP1G2, GPT2, FAF2, RTEL1, IRF2BP1, NPC1L1, ATF7, DQX1, HMGB3, PMPCA, RAB1B, ELAPOR1, UNG, TRAPPC5, NDUFB6, RAB6A, ZBTB46, L2HGDH, ALDH6A1, BDH1, ADAMTSL4, CHCHD4,
TMEM86A, PDRG1, RGL2, LDB3, TGM1, PPP2R1A, TPRN, FSAF1, MARVELD2, CHMP2A, RAB4A, RAB26, PDCD4, KLHDC2, LIN37, SYCE1L, NSMCE1, ZNF813, RNA28S5, TSPAN31, CRAMP1, CFAP119, ASH2L, RECQL4, PRKAR2A-AS1,
IMP3, AQR, TSEN34, MIR3198-2, LRRC8E, HACD2, GALNT6, PSME2, CUTALP, MIR1915HG, DNAAF8, APEX2, SNORA31, EME2, ZNF468, ZNF76, TBL3, SS18L1, ARF3, ANAPC7, SNORD49B, MEA1, TRNT1, AP1G1, MTM1,
TMED3, BRCC3, MRS2, CCDC22, UBFD1, SMPD2, NSD3, CHCHD6, FBXL6, SPAG7, DGAT1, PKMYT1, COA1, IFI6, ANAPC2, DNTTIP2, GDPD5, SULT2B1, TRPM4, LAS1L, AMZ1, DPH6

Low expression (639):
TP53TG5 KBTBD2 RFC1 THAP2 MYH7B IPO8 LDHAL6A TMPRSS5 APAF1 ZNF25 C12orf60 POLR3GL CIMIP2B CEP290 FAM161A UBA6 GPR3 ATP5F1EP2 CYP4V2 CCDC146 DPY19L1P1 ZNF658 SDHAF3 FABP3 PAQR3
CAPS2 MCMDC2 ETAA1 SNHG6 OPN1SW CEP162 CCDC82 SNORD87 DCAF17 ACRV1 CACNB2 ELAC1 IKZF4 NUDT6 PCIF1 SNX11 CNTRL MKLN1-AS LOC100131655 AIDA VPS41 AMZ2P1 MIR639 LYL1 ZBTB18
CELA2B DERL3 RB1CC1 ZNF197 STK4 AMN1 MCTP1 LCK FERRY3 C5 SYNRG GDPD1 TRIM69 CCDC102B KLHL7 NAGS KCNAB1 ATPSCKMT IL27RA ZSCAN30 NBAS RPEL1 TSLIG1 SPRED2 FBXL13
HSPB6 CAPRIN2 ZCCHC4 USP33 PSPH CLHC1 HSD17B11 SUGCT TIGD4 ZC3H6 LOC400927 PRH1 BRIP1 GADD45A EDEM2 RHEBL1 NAALADL1 AMDHD1 SLC68A1 C2CD5 THYN1 CATSPERH ITCH KLHL2 CDC27
EXTL2 DDX11-AS1 FAM229B BCYRN1 CCDC77 METTL21A GLIPR1L1 ZNF484 ANKRD36B POU6F1 CLASP1 IDI2 EFCAB7 PIGK TTC21B PYROXD1 NRM FKBP7 POFUT4 SPRED1 OTULIN GSS ANP32E TMEM101 ZNF333
CBX3P2 SH2B3 SVBP GRIN3B CLEC4A SIRAL1 SGTB CTSK ANKMY2 UQCRBP1 APOM LRGUK NSUN6 ZNF775 RBBP9 ATP9B C1RL-AS1 SSR4P1 DHX35 RNF220 AVL9 CFAP96 CNNM2 ITGB3BP ENTPD7
MICU1 AKAP3 MIR3917 LIN7C MEIOC NEK10 TM7SF3 KCNIP2-AS1 BACH1 EEF1AKMT2 TBC1D14 EOGT FAM222B FAAHP1 IVNS1ABP SMCO4 GNPDA2 FCER1G CSNK2A3 RAD51L3-RFFL TBR1 SNORD37 EAF2 ADPRM HP1BP3
LOC100129931 MTCL3 TRIM13 NUP42 BBS9 CCDC163 ANKAR FAABTP CCDC88A SPATA1 UBE2G2 OSBPL3 CRYZ TMEM128 KANSL1 WDPCP KCNRG NIPSNAP2 SLC17A5 ALS2 KDM4D TAOK1 LMAN1 ETV1 NLRC4
C20orf96 LOC100130428 ELK3 C1GALT1 ZNF699 DPY19L1 NEMP2 CFL1P1 SUMO1P3 CRYBB2P1 GPATCH8 MACF1 PRKCA CDHR2 FRYL NME9 GHRL EGR2 PTAR1 RPS6KA3 NR2C1 SLC13A4 MEI1 LOC643387 MAP3K7CL
BMP2K ZNF653 RHCE CCNB3 C10orf143 SNORD38A PHC1 PAPOLG TMEM123 SBSPON ZNF37BP FGF2 SERTAD2 SKAP2 KYAT1 VOPP1 ETV5 TERF1 SERINC3 RBP5 PGPEP1 STPG4 PKNOX1 ME2 CTBS
GPRASP1 PMS2P9 LTA4H CIMIP7 DSTNP2 BTN3A1 UBE2E3 RTTN HOXA3 MIR4321 LINC01963 DONSON SLC12A6 SMARCAD1 POLR1F RUMY2 MIR1307 KIZ DPP7 ACSL4 LOC100506124 ASB3 FAM149B1 SEPTIN7 GRIN3A
AXIN2 TTPAL LRRC8C LRRC20 ALKBH8 HPS4 TLK1 JRKL LCLAT1 TRAM2-AS1 MLANA SNORA8 NRIP2 CEP19 FYRD1 TMX3 UBE4B HCG27 C6orf163 GPR75-ASB3 MAFF RANBP6 ARL6 TMEM39B FLJ42351
SNORA18 LOC654342 LRRC37BP1 SNX8 RP9P DENND5B UROD MAPRE2 VPS13A GOLT1B TRPC4AP ANK2 CFAP418 PIP4K2A UBALD2 HACL1 TAS2R20 PLXNC1 SNORD97 STEAP1 TAX1BP1 ELMO2 PDIA6 HKDC1 CCDC91
CD83 ZNF684 ZDHHC2 PLEKHM3 ZBTB20 MIR632 C1D ZNF266 TAS2R19 MTMR2 NT5C3A MCM3AP HOXA-AS3 STAB2 GOSR2 LPCAT3 SIRT1 ANKRD13C-DT SNORD18A MYSM1 RLIG1 WDR11 FANCC LRRC37A2 SNORD4A
ATP6V1C2 SLC41A3 NMRK1 CPD MTG1 TUBE1 MPZ TOP1 RCBTB1 NCR3LG1 C1orf50 THAP10 LOC100507283 C1RL GTF2H1 DUSP18 MAP4K4 TMEM86B TM2D1 MYBPC3 ARL5B EEF1A1 INPP5F NR2F1 LRRN4CL
CZIB EPB41L2 PROS1 ZNF815P ATP5F1E CTSW PHACTR4 PPP1R18 TNFRSF13C KDM5A CD72 TMEM225B HDAC4 DUSP19 PIKFYVE PAFAH1B2 SLMO2-ATP5E SNIP1 IFNGR2 RFFL UBA6-DT BCL2 PBX4 JMJD1C AFF1
DDX47 ZNF184 RNFT2 RP9 PGM5P2 SNORA3B TRAK1 LRRC37B TRAPPC10 TTI1 PIGS GNB1 MIER1 CEP63 CDS2 TOMM34 PJVK DCAKD CNTF LRP2BP LINC01140 LINC00926 SPTBN1 PELI1 TRAPPC8
LUZP6 MTPN RAD51D ATP6V0A2 VPS4B MIR630 CRIPAK JOSD1 NCOA6 PACRGL ZCWPW2 ANP32A YWHAB TLR6 SNORD51 PIGU ABRAXAS1 HS2ST1 DDB2 ZNF714 HOXA5 BNIP3L NPHP1 RELCH RUFY3
ST3GAL3 EXOG BICD1 ITGA7 PSIP1 ZGLP1 DUSP6 GAL3ST4 LOC100506314 HYCC1 PANK2 ZNF655 TRIM78P ITGB1BP2 IGF2BP3 RALGAPB VPS13A-AS1 CLIP2 ZNF70 NBR1 DDR2 LOC100289495 P3H1 SCAPER TUBB1
MDS2 ERMAP WSB1 CEP57 TM4SF19 TXK ELP2 BDNF-AS DAP SRPRA NUP210L SLC16A1-AS1 LAT2 REP15 CCDC126 L3MBTL3 TMOD4 TGS1 C22orf23 ARR3 AP3S1 RAB28 AK9 UGGT1 PKIG
USP34 NEDD1 MED8 ZFAND4 ICE1 FRMD5 PER3 FTX GRIN2C FAM76B ENO2 CFAP210 NOD1 PRELID2 NPEPPS ECHDC1 BBS7 TUT4 COASY CEP250 FBXO11 LOC100506804 RAB2B KYAT3 USP32
TBC1D19 UHRF2 CLVS1 RECQL LRP6 MDH1 CMTM1 N4BP2L1 ETV6 LOC100289092 BRD10 PRR4 RDH5 GPRASP3 KRT10-AS1 CDK14 SCOC-AS1 GNA15 RAB41 ETV4 HABP4 ARK2N SATL1 RALA HNRNPH3
GMEB1 LRRC23 XPR1 TBXAS1 MSANTD2 FKBP8 ENTPD4 ETS1 TSPAN7 CRIPT SRBD1 PPP3CB ETFBKMT TRIM72 CSNK1E GNA12 ATM BOLA2B CYP3A5 PAM ZC3H12C SNORD59B NAB1 SYS1-DBNDD2 FICD
NUP54 ELOA-AS1 BPNT2 CA14 HAUS1 KDSR AMH SGK1 RBL1 BUD13 BDNF LRRC49 AKIRIN1 GTF3C3 LOC100506379 POLR3G LHB MCM3AP-AS1 HSPA13 CTR9 SPATA25 HSF2BP LOC100507346 FBXO48 THBS4
RPL13P5 SHLD1 UAP1 FAM86FP PTCH1 CRLF3 FLT3LG ARMC7 ASPHD2 BEST1 NMT1 TIPARP ZNF487 IKBIP ZNF575 TMPO FOXK1 ZSCAN20 DCTD PRO0611 MAPRE1 ITGA10 BRWD3 ALG9 ADAM22
TTL ERFE G3BP2 LOC100128130 BIRC2 MEGF8 ARCN1 UBOX5-AS1 SYS1 KBTBD8 TXLNA MINDY2 LTB TMEM67
